Phenotype: sensitive to sodium arsenite
Species: Schizosaccharomyces pombe
Database: PomBase single-locus phenotype annotations
Description: A phenotype observed in the vegetative growth phase of the life cycle in which cells show increased sensitivity to sodium arsenite (AsNaO2). Cells stop growing (and may die) at a concentration of sodium arsenite that allows wild type cells to grow.
Identifier: FYPO:0006156
Synonyms: hypersensitive to sodium arsenite; sensitive to AsNaO2; sensitive to sodium arsenite during vegetative growth
Parent terms: is a increased sensitivity to chemical during vegetative growth

Genes whose perturbation gives this phenotype (1):
- cmk2 (MAPK-activated protein kinase Cmk2): cmk2delta (deletion, cell growth assay) PMID:11886858
